Apoptosis suppressors, FerrDb: gene and evidence
Organism: Homo sapiens

MTRNR2L3: GOBP: negative regulation of apoptotic process [MTRNR2L3 inhibits Apoptosis; go]
MTRNR2L4: GOBP: negative regulation of apoptotic process [MTRNR2L4 inhibits Apoptosis; go]
MTRNR2L6: GOBP: negative regulation of apoptotic process [MTRNR2L6 inhibits Apoptosis; go]
MTRNR2L7: GOBP: negative regulation of apoptotic process [MTRNR2L7 inhibits Apoptosis; go]
MTRNR2L8: GOBP: negative regulation of apoptotic process [MTRNR2L8 inhibits Apoptosis; go]
KITLG: GOBP: negative regulation of apoptotic process [KITLG inhibits Apoptosis; go]
TNFAIP3: GOBP: negative regulation of apoptotic process [TNFAIP3 inhibits Apoptosis; go]
UFL1: GOBP: negative regulation of apoptotic process [UFL1 inhibits Apoptosis; go]
PIK3CG: GOBP: negative regulation of apoptotic process [PIK3CG inhibits Apoptosis; go]
IL7R: GOBP: negative regulation of apoptotic process [IL7R inhibits Apoptosis; go]
CDK1: GOBP: negative regulation of apoptotic process [CDK1 inhibits Apoptosis; go]
TIMP1: GOBP: negative regulation of apoptotic process [TIMP1 inhibits Apoptosis; go]
PHB2: GOBP: negative regulation of apoptotic process [PHB2 inhibits Apoptosis; go]
PRKCZ: GOBP: negative regulation of apoptotic process [PRKCZ inhibits Apoptosis; go]
MEIS3: GOBP: negative regulation of apoptotic process [MEIS3 inhibits Apoptosis; go]
AKT1: GOBP: negative regulation of apoptotic process [AKT1 inhibits Apoptosis; go]
PRR5: GOBP: negative regulation of apoptotic process [PRR5 inhibits Apoptosis; go]
ERBB3: GOBP: negative regulation of apoptotic process [ERBB3 inhibits Apoptosis; go]
FGFR2: GOBP: negative regulation of apoptotic process [FGFR2 inhibits Apoptosis; go]
IGF1R: GOBP: negative regulation of apoptotic process [IGF1R inhibits Apoptosis; go]
INS: GOBP: negative regulation of apoptotic process [INS inhibits Apoptosis; go]
INTS1: GOBP: negative regulation of apoptotic process [INTS1 inhibits Apoptosis; go]
FBXO7: GOBP: negative regulation of apoptotic process [FBXO7 inhibits Apoptosis; go]
GPAM: GOBP: negative regulation of apoptotic process [GPAM inhibits Apoptosis; go]
LRRK2: GOBP: negative regulation of apoptotic process [LRRK2 inhibits Apoptosis; go]
